microRNA set: ACAP2
Species: Homo sapiens
Database: miEAA, miRTarBase mature

microRNAs (73):
hsa-miR-4646-5p hsa-miR-6742-3p hsa-miR-204-3p hsa-miR-383-3p hsa-miR-17-5p hsa-miR-3689a-3p hsa-miR-4668-5p hsa-miR-6779-5p hsa-miR-378a-3p hsa-miR-8485 hsa-miR-661 hsa-miR-6776-5p hsa-miR-6785-5p hsa-miR-138-2-3p hsa-miR-4314 hsa-miR-6835-3p hsa-miR-1276 hsa-miR-3975 hsa-miR-6506-5p hsa-miR-6776-3p hsa-miR-7703 hsa-miR-326 hsa-miR-4701-3p hsa-miR-362-3p hsa-miR-7106-5p
hsa-miR-3120-3p hsa-miR-6780a-5p hsa-miR-1273h-5p hsa-miR-619-5p hsa-miR-329-3p hsa-miR-7977 hsa-miR-3689b-3p hsa-miR-30b-3p hsa-miR-514a-5p hsa-miR-20b-5p hsa-miR-6799-5p hsa-miR-6883-5p hsa-miR-4539 hsa-miR-154-5p hsa-miR-106b-5p hsa-miR-6849-3p hsa-miR-6885-3p hsa-miR-505-3p hsa-miR-508-5p hsa-miR-93-5p hsa-miR-302f hsa-miR-129-5p hsa-miR-4422 hsa-miR-4793-3p hsa-miR-6893-5p
hsa-miR-4696 hsa-miR-4762-3p hsa-miR-3192-5p hsa-miR-1262 hsa-miR-20a-5p hsa-miR-4768-3p hsa-miR-6736-5p hsa-miR-219b-3p hsa-miR-4722-5p hsa-miR-409-5p hsa-miR-103a-2-5p hsa-miR-1827 hsa-miR-3689c hsa-miR-642a-3p hsa-miR-4728-5p hsa-miR-766-3p hsa-miR-330-5p hsa-miR-1228-3p hsa-miR-149-3p hsa-miR-519d-3p hsa-miR-642b-3p hsa-miR-6808-5p hsa-miR-940
